Organism: Homo sapiens
Source: Harmonizome dataset DISEASES Text-mining Gene-Disease Association Evidence Scores
Set type: disease
Association: gene-disease associations from automated text-mining of biomedical literature
Measurement: association by text-mining

Genes (161):
OPN3, EFS, ACE, SLC25A16, NPPA, WDR20, NPPB, PDZK1IP1, TNMD, WRNIP1, CMA1, SSX2IP, NAA60, MYRF, UBR5, CYREN, LAX1, GIN1, MVD, DUOXA1, FBN1, CRP, PDLIM1, EXTL3, CS,
ELP1, DYNLRB1, DNAH8, MSTO1, PEX12, TNNT2, IGLV1-47, MYSM1, MON1A, PLG, HP, HPR, TAMALIN, EVC, TNNI3, RPS2, FAT3, HLA-DOB, OR3A1, DHDH, ETV3, SLN, ADRB1, CA5B, COX5A,
CT45A1, PLN, SRR, ADM, CKB, ACKR5, PRAC1, SLC6A15, GALNS, CNMD, NOTO, MYH6, SLC35B2, PFKM, CPB1, ROBO4, SRI, GLG1, IGLV9-49, TTC34, BIN2, SLC6A11, DCN, TUBGCP4, CKM,
AFG2A, PPBP, FOXO4, GUSB, UTS2, ATP2A2, AURKAIP1, KRT84, CA2, ESPN, IL17C, MMP1, PF4, EDN1, POLB, SLC17A5, CYP2A13, BBS2, ATP2C1, VWF, NAAA, ZFYVE9, IDS, FUT2, ALB,
MAPT, DCT, PIK3C2A, PRRC2A, TRIM25, NOTCH1, REN, IGLV3-10, IL33R, FBL, RSPO1, RFX1, GJA5, FBLN1, IGLL5, SELP, RING1, COL2A1, ATF2, EFNA5, FGB, POMT2, PPT1, TNF, RCAN1,
FBLL1, NDUFB9, SCG5, TOB1, FAT1, SLC22A5, CTF1, SMPD1, HEY2, PLAT, MAP9, EVL, NANP, FXYD1, PHB2, TBK1, CLEC3B, DSE, RAB27A, MMP2, PCLAF, UBA52, GNB1, POMT1, DAND5,
PHGDH, FLNA, LATS2, POMGNT1, CD59, TGFBR2, WEE1, PTGDR, TIMP4, MMP14, SIRPA

Gene list: mitral valve insufficiency
